Organism: Homo sapiens
Source: Probes & Drugs

Targets (5):
- ELOC (elongin C): cellular pActivity 7.57
- ELOB (elongin B): cellular pActivity 7.57
- VHL (von Hippel-Lindau tumor suppressor): biochemical pActivity 7.52; cellular pActivity 8.55
- BRD9 (bromodomain containing 9): degrader; biochemical pActivity 8.29; cellular pActivity 8.4
- BRD7 (bromodomain containing 7): cellular pActivity 7.9

Compound: VZ185
